Organism: Homo sapiens
Source: Orphanet rare diseases and associated genes

Associated genes (4):
- ACTG2 (actin gamma 2, smooth muscle): disease-causing germline mutation(s), PMID:24676022
- MYH11 (myosin heavy chain 11): disease-causing germline mutation(s) (loss of function), PMID:25407000
- LMOD1 (leiomodin 1): disease-causing germline mutation(s) (loss of function), PMID:28292896
- MYLK (myosin light chain kinase): disease-causing germline mutation(s) (loss of function), PMID:28602422

Disease: Megacystis-microcolon-intestinal hypoperistalsis syndrome
Megacystis microcolon intestinal hypoperistalsis syndrome (MMIHS) is a rare congenital disease characterized by massive abdominal distension caused by a largely dilated non-obstructed urinary bladder (megacystis), microcolon and decreased or absent intestinal peristalsis.
Identifier: ORPHA:2241
Parent terms: is a Syndromic renal or urinary tract malformation; is a Rare disease involving intestinal motility
